Organism: Macaca mulatta
Source: Gene Ontology annotations
Aspect: molecular function
Evidence codes: IBA biological aspect of ancestor; IEA electronic annotation

Genes annotated directly (5):
- DHRS9: enables, IBA; IEA
- HSD17B10: enables, IEA
- HSD17B2: enables, IBA; IEA
- HSD17B6: enables, IEA
- HSD17B8: enables, IEA

GO term: testosterone dehydrogenase (NAD+) activity
Catalysis of the reaction: testosterone + NAD+ = androst-4-ene-3,17-dione + NADH.
Identifier: GO:0047035
Synonyms: testosterone 17-beta-dehydrogenase (NAD+) activity; testosterone 17b-dehydrogenase activity
Parent terms: is a 17-beta-hydroxysteroid dehydrogenase (NAD+) activity
